Organism: Mus musculus
Source: miEAA, GO Annotations indirect mature

microRNAs (2):
mmu-miR-129-5p, mmu-miR-1903

microRNA set: positive regulation of protein oxidation (GO:1904808)
